Organism: Danio rerio
Source: FishEnrichr library GO Biological Process GeneRIF Predicted zscore
Set type: genes predicted for the term from their co-expression with genes already linked to it

Genes (65):
- ajuba (ajuba LIM protein)
- ak2 (adenylate kinase 2)
- amotl2a (angiomotin like 2a)
- aqp1a.1 (aquaporin 1 (Colton blood group) a, tandem duplicate 1)
- cd164 (CD164 molecule, sialomucin)
- cdk1 (cyclin dependent kinase 1)
- cemip2 (cell migration inducing hyaluronidase 2)
- ednraa (endothelin receptor type Aa)
- egfl7 (EGF like domain multiple 7)
- eif3ha (eukaryotic translation initiation factor 3, subunit H, a)
- ephb4b (eph receptor B4b)
- erg (ETS transcription factor ERG)
- fam53b (family with sequence similarity 53 member B)
- flna (filamin A, alpha (actin binding protein 280))
- flt4 (fms related receptor tyrosine kinase 4)
- frem1b (Fras1 related extracellular matrix 1b)
- fzd2 (frizzled class receptor 2)
- gfi1b (growth factor independent 1B transcriptional repressor)
- hbaa1 (hemoglobin, alpha adult 1)
- heatr1 (HEAT repeat containing 1)
- hey1 (hes related family bHLH transcription factor with YRPW motif 1)
- hey2 (hes related family bHLH transcription factor with YRPW motif 2)
- hlx1 (H2.0 like homeo box 1)
- hoxd4a (homeobox D4a)
- iars1 (isoleucyl-tRNA synthetase 1)
- igfbp1a (insulin like growth factor binding protein 1a)
- jak2a (Janus kinase 2a)
- klf6a (KLF transcription factor 6a)
- lbr (lamin B receptor)
- lmo2 (LIM domain only 2 (rhombotin-like 1))
- lzts2a (leucine zipper, putative tumor suppressor 2a)
- med12 (mediator complex subunit 12)
- metap2b (methionyl aminopeptidase 2b)
- msna (moesin a)
- myb (MYB proto-oncogene, transcription factor)
- myh11a (myosin, heavy chain 11a, smooth muscle)
- naca (nascent polypeptide associated complex subunit alpha)
- nme2b.1 (NME/NM23 nucleoside diphosphate kinase 2b, tandem duplicate 1)
- pak2a (p21 protein (Cdc42/Rac)-activated kinase 2a)
- pcna (proliferating cell nuclear antigen)
- plod1a (procollagen-lysine, 2-oxoglutarate 5-dioxygenase 1a)
- prim1 (DNA primase subunit 1)
- rab1ab (RAB1A, member RAS oncogene family b)
- rab5c (RAB5C, member RAS oncogene family)
- rap1b (RAP1B, member of RAS oncogene family)
- rpl22 (ribosomal protein L22)
- rpl22l1 (ribosomal protein L22-like 1)
- rpl3 (ribosomal protein L3)
- runx1 (RUNX family transcription factor 1)
- selenoh (selenoprotein H)
- slc11a2 (solute carrier family 11 member 2)
- smo (smoothened, frizzled class receptor)
- snx5 (sorting nexin 5)
- sox18 (SRY-box transcription factor 18)
- sox7 (SRY-box transcription factor 7)
- stab2 (stabilin 2)
- sulf1 (sulfatase 1)
- tal1 (T-cell acute lymphocytic leukemia 1)
- tmem88a (transmembrane protein 88 a)
- tpm3 (tropomyosin 3)
- tspan36 (tetraspanin 36)
- vclb (vinculin b)
- wls (Wnt ligand secretion mediator)
- yap1 (Yes1 associated transcriptional regulator)
- ybx1 (Y box binding protein 1)

Set: primitive erythrocyte differentiation (GO:0060319)
